# BL7137 (CCDC28A)

Organism: Homo sapiens
Source: Harmonizome dataset NURSA Protein Complexes
Set type: protein complex
Association: protein-protein complex associations by identification of protein in complex recovered using IP-MS
Measurement: protein complex by immuno-precipitation followed by mass spectrometry

Genes (128):
- LARS1 (leucyl-tRNA synthetase 1)
- CLASP1 (cytoplasmic linker associated protein 1)
- TRIP13 (thyroid hormone receptor interactor 13)
- INPP5E (inositol polyphosphate-5-phosphatase E)
- TUBB4B (tubulin beta 4B class IVb)
- FLNA (filamin A)
- H2AZ2 (H2A.Z variant histone 2)
- NDRG1 (N-myc downstream regulated 1)
- RPS3A (ribosomal protein S3A)
- DDX17 (DEAD-box helicase 17)
- PDCD4 (programmed cell death 4)
- MAP7 (microtubule associated protein 7)
- PCBP1 (poly(rC) binding protein 1)
- AKIRIN2 (akirin 2)
- PCMT1 (protein-L-isoaspartate (D-aspartate) O-methyltransferase)
- FRMPD3 (FERM and PDZ domain containing 3)
- CCT3 (chaperonin containing TCP1 subunit 3)
- EPRS1 (glutamyl-prolyl-tRNA synthetase 1)
- RUVBL1 (RuvB like AAA ATPase 1)
- PSMA5 (proteasome 20S subunit alpha 5)
- MLLT1 (MLLT1 super elongation complex subunit)
- HSP90AA1 (heat shock protein 90 alpha family class A member 1)
- RUVBL2 (RuvB like AAA ATPase 2)
- DCD (dermcidin)
- RANBP10 (RAN binding protein 10)
- IQGAP1 (IQ motif containing GTPase activating protein 1)
- GAR1 (GAR1 ribonucleoprotein)
- UBE2K (ubiquitin conjugating enzyme E2 K)
- PHGDH (phosphoglycerate dehydrogenase)
- GPRC6A (G protein-coupled receptor class C group 6 member A)
- RPS3 (ribosomal protein S3)
- EEF1A1 (eukaryotic translation elongation factor 1 alpha 1)
- CCAR2 (cell cycle and apoptosis regulator 2)
- MKI67 (marker of proliferation Ki-67)
- TMOD3 (tropomodulin 3)
- ARHGAP45 (Rho GTPase activating protein 45)
- RBM15 (RNA binding motif protein 15)
- HNRNPU (heterogeneous nuclear ribonucleoprotein U)
- RARS1 (arginyl-tRNA synthetase 1)
- ATM (ATM serine/threonine kinase)
- VIM (vimentin)
- TUBB (tubulin beta class I)
- MARK2 (microtubule affinity regulating kinase 2)
- BCR (BCR activator of RhoGEF and GTPase)
- MTCL2 (microtubule crosslinking factor 2)
- CAD (carbamoyl-phosphate synthetase 2, aspartate transcarbamylase, and dihydroorotase)
- ACTB (actin beta)
- FHL3 (four and a half LIM domains 3)
- HSPA1A (heat shock protein family A (Hsp70) member 1A)
- NPM1 (nucleophosmin 1)
- GRIPAP1 (GRIP1 associated protein 1)
- TUBB6 (tubulin beta 6 class V)
- CAPZA1 (capping actin protein of muscle Z-line subunit alpha 1)
- PSMA3 (proteasome 20S subunit alpha 3)
- DDX5 (DEAD-box helicase 5)
- MYH9 (myosin heavy chain 9)
- AFF4 (ALF transcription elongation factor 4)
- EXOC1 (exocyst complex component 1)
- EIF4A1 (eukaryotic translation initiation factor 4A1)
- HSPA6 (heat shock protein family A (Hsp70) member 6)
- PPP2R1A (protein phosphatase 2 scaffold subunit Aalpha)
- EIF3F (eukaryotic translation initiation factor 3 subunit F)
- HSP90AB1 (heat shock protein 90 alpha family class B member 1)
- TRIM28 (tripartite motif containing 28)
- ATR (ATR checkpoint kinase)
- IARS1 (isoleucyl-tRNA synthetase 1)
- RPRD2 (regulation of nuclear pre-mRNA domain containing 2)
- NUCLEOLIN (nucleolin multifunctional protein)
- TOP2A (DNA topoisomerase II alpha)
- PRDX2 (peroxiredoxin 2)
- GCN1 (GCN1 activator of EIF2AK4)
- CAPZB (capping actin protein of muscle Z-line subunit beta)
- CTBP2 (C-terminal binding protein 2)
- PCBP2 (poly(rC) binding protein 2)
- KANK2 (KN motif and ankyrin repeat domains 2)
- LRRC40 (leucine rich repeat containing 40)
- PPP2R5E (protein phosphatase 2 regulatory subunit B'epsilon)
- CCT8 (chaperonin containing TCP1 subunit 8)
- EDC3 (enhancer of mRNA decapping 3)
- LMNA (lamin A/C)
- SHROOM3 (shroom family member 3)
- LYZ (lysozyme)
- CEP170 (centrosomal protein 170)
- MARS1 (methionyl-tRNA synthetase 1)
- MAGED2 (MAGE family member D2)
- CLASP2 (cytoplasmic linker associated protein 2)
- LMF1 (lipase maturation factor 1)
- NUMA1 (nuclear mitotic apparatus protein 1)
- HSPA8 (heat shock protein family A (Hsp70) member 8)
- DDB1 (damage specific DNA binding protein 1)
- HSPB1 (heat shock protein family B (small) member 1)
- GMEB1 (glucocorticoid modulatory element binding protein 1)
- RAB5A (RAB5A, member RAS oncogene family)
- CILK1 (ciliogenesis associated kinase 1)
- UBQLN1 (ubiquilin 1)
- CDK9 (cyclin dependent kinase 9)
- TUBB2B (tubulin beta 2B class IIb)
- PABPC4 (poly(A) binding protein cytoplasmic 4)
- EEF1G (eukaryotic translation elongation factor 1 gamma)
- EEF1D (eukaryotic translation elongation factor 1 delta)
- ARHGAP1 (Rho GTPase activating protein 1)
- ATF2 (activating transcription factor 2)
- ASAP2 (ArfGAP with SH3 domain, ankyrin repeat and PH domain 2)
- DDX19B (DEAD-box helicase 19B)
- PPP2R5A (protein phosphatase 2 regulatory subunit B'alpha)
- TPM2 (tropomyosin 2)
- PSMA6 (proteasome 20S subunit alpha 6)
- WRNIP1 (WRN helicase interacting protein 1)
- TNPO2 (transportin 2)
- SEC16A (SEC16 homolog A, endoplasmic reticulum export factor)
- PLIN3 (perilipin 3)
- DCP1A (decapping mRNA 1A)
- TUBA1C (tubulin alpha 1c)
- CHN1 (chimerin 1)
- MTCL1 (microtubule crosslinking factor 1)
- ARHGAP29 (Rho GTPase activating protein 29)
- GMEB2 (glucocorticoid modulatory element binding protein 2)
- SYNCRIP (synaptotagmin binding cytoplasmic RNA interacting protein)
- SGCZ (sarcoglycan zeta)
- CCT2 (chaperonin containing TCP1 subunit 2)
- CMAS (cytidine monophosphate N-acetylneuraminic acid synthetase)
- TUBA4A (tubulin alpha 4a)
- DDX6 (DEAD-box helicase 6)
- DIAPH1 (diaphanous related formin 1)
- CCDC28A (coiled-coil domain containing 28A)
- HSPA5 (heat shock protein family A (Hsp70) member 5)
- PPFIBP1 (PPFIB scaffold protein 1)
- TBC1D10C (TBC1 domain family member 10C)
